positive regulation of cortical granule exocytosis by positive regulation of cytosolic calcium ion concentration
Danio rerio, ZFIN single-gene phenotypes, by affected structure or process

Any process that activates or increases the frequency, rate or extent of cortical granule exocytosis by directing movement of calcium ions (Ca2+) into the cytosol.

Identifier: GO:0060472
Synonyms: positive regulation of cortical granule exocytosis by elevation of cytosolic calcium ion concentration
Parent terms: is a positive regulation of calcium ion-dependent exocytosis; is a regulation of cell activation; is a positive regulation of cytosolic calcium ion concentration involved in egg activation; is a positive regulation of reproductive process
Regulates: positively regulates cortical granule exocytosis
Aspect: biological process

Genes whose perturbation gives this phenotype (1):
- ptbp1a (polypyrimidine tract binding protein 1a): (disrupted) ptbp1a<p50ada> ZDB-PUB-090814-10
